extracellular exosome (part 1 of 6)
Homo sapiens, Gene Ontology annotations

A vesicle that is released into the extracellular region by fusion of the limiting endosomal membrane of a multivesicular body with the plasma membrane. Extracellular exosomes, also simply called exosomes, have a diameter of about 40-100 nm.

Identifier: GO:0070062
Synonyms: exosome; extracellular vesicular exosome
Parent terms: is a extracellular vesicle
Aspect: cellular component
Evidence codes: HDA high-throughput direct assay; IBA biological aspect of ancestor; IDA direct assay; IEA electronic annotation; IPI physical interaction; ISS sequence or structural similarity; TAS traceable author statement

Genes annotated directly (2166):
- TPI1: located in, HDA (part of urine) PMID:19056867; HDA PMID:23533145
- ACTA2: located in, HDA PMID:23533145
- PRXL2B: located in, HDA (part of urine) PMID:19056867
- LDHC: located in, HDA PMID:23533145
- NAMPT: located in, HDA (part of basophil cell of pars distalis of adenohypophysis) PMID:20458337; HDA PMID:23533145
- MIR4788: located in, IDA (produced by macrophage) PMID:31926946
- ABCB6: located in, HDA (part of urine) PMID:19056867; IDA PMID:22655043; IEA
- HBB: located in, HDA (part of urine) PMID:19056867; HDA PMID:23533145
- POTEF: located in, HDA PMID:23533145
- SPON2: located in, HDA (part of urine) PMID:19056867; HDA PMID:23533145
- NUMA1: located in, HDA (part of neural stem cell) PMID:18570454
- HSP90AA2P: located in, HDA PMID:23533145
- PROM1: located in, HDA (part of urine) PMID:19056867; HDA (part of parotid gland) PMID:19199708; IDA (part of urine) PMID:21082674; HDA PMID:23533145
- AKR1C4: located in, HDA PMID:23533145
- MIR145: located in, IDA (produced by macrophage) PMID:31926946
- MMP7 (matrix metallopeptidase 7): located in, HDA PMID:23533145
- LAMTOR3: located in, HDA (part of urine) PMID:19056867
- SLC26A9: located in, HDA (part of parotid gland) PMID:19199708
- S100A16: located in, HDA (part of urine) PMID:19056867; HDA (part of parotid gland) PMID:19199708
- SI: located in, HDA PMID:23533145
- SPTBN4: located in, HDA PMID:23533145
- VPS37B: located in, HDA (part of urine) PMID:19056867; HDA PMID:23533145
- UEVLD: located in, HDA (part of urine) PMID:19056867; HDA PMID:23533145
- BPGM: located in, HDA PMID:23533145
- CRYL1: located in, HDA (part of urine) PMID:19056867; HDA PMID:23533145
- PTPN23: located in, HDA (part of urine) PMID:19056867
- IGLV3-21: located in, HDA PMID:23533145
- ANXA13: located in, HDA (part of urine) PMID:19056867
- NAXE: located in, HDA PMID:23533145
- IGKV1D-33: located in, HDA PMID:23533145
- ENDOD1: located in, HDA PMID:23533145
- C9: located in, HDA (part of urine) PMID:19056867; HDA PMID:23533145
- H1-8: located in, HDA (part of urine) PMID:19056867
- CKAP4: located in, HDA (part of urine) PMID:19056867
- HSP90AB1: located in, HDA PMID:20458337; HDA (part of basophil cell of pars distalis of adenohypophysis) PMID:20458337; HDA PMID:23533145
- RAP1A (RAP1A, member of RAS oncogene family): located in, HDA (part of basophil cell of pars distalis of adenohypophysis) PMID:20458337
- MAT2B: located in, HDA PMID:23533145
- AKR7A2: located in, HDA (part of urine) PMID:19056867; HDA PMID:23533145
- RPLP0: located in, HDA (part of basophil cell of pars distalis of adenohypophysis) PMID:20458337
- ADH5: located in, HDA (part of urine) PMID:19056867; HDA PMID:23533145
- REG1B: located in, HDA PMID:23533145
- ANXA6: located in, HDA (part of urine) PMID:19056867; HDA (part of basophil cell of pars distalis of adenohypophysis) PMID:20458337; HDA (part of trabecular meshwork cell) PMID:21362503; HDA PMID:23533145
- ARPC1B: located in, HDA (part of basophil cell of pars distalis of adenohypophysis) PMID:20458337
- S100A6: located in, HDA (part of urine) PMID:19056867; HDA (part of parotid gland) PMID:19199708
- EPB41L2: located in, HDA (part of basophil cell of pars distalis of adenohypophysis) PMID:20458337
- RHCG: located in, HDA (part of urine) PMID:19056867; HDA PMID:23533145
- SULT2B1: located in, HDA PMID:23533145
- NAPEPLD: located in, HDA (part of urine) PMID:19056867
- PSMB6: located in, HDA (part of urine) PMID:19056867; HDA (part of basophil cell of pars distalis of adenohypophysis) PMID:20458337
- MYO5B: located in, HDA (part of urine) PMID:19056867
- IGHA1: located in, HDA PMID:20458337; HDA (part of basophil cell of pars distalis of adenohypophysis) PMID:20458337; HDA PMID:23533145
- ITGA4: located in, HDA (produced by B cell) PMID:12519789; HDA PMID:20458337; HDA (part of basophil cell of pars distalis of adenohypophysis) PMID:20458337
- CEACAM1: located in, HDA (part of parotid gland) PMID:19199708; HDA PMID:23533145
- GLO1: located in, HDA (part of urine) PMID:19056867; HDA PMID:23533145
- PTER: located in, HDA (part of urine) PMID:19056867
- TMC6: located in, HDA (part of basophil cell of pars distalis of adenohypophysis) PMID:20458337
- TARS1: located in, HDA (part of basophil cell of pars distalis of adenohypophysis) PMID:20458337
- SLURP1: located in, HDA PMID:23533145
- ERP44: located in, HDA (part of parotid gland) PMID:19199708
- ITGB4: located in, HDA (part of parotid gland) PMID:19199708
- SPRR3: located in, HDA (part of urine) PMID:19056867; HDA (part of parotid gland) PMID:19199708
- SAA2: located in, HDA PMID:23533145
- PTTG1IP (PTTG1 interacting protein): located in, HDA (part of urine) PMID:19056867; HDA PMID:23533145
- NAA16: located in, HDA (part of urine) PMID:19056867
- UXS1: located in, HDA (part of parotid gland) PMID:19199708
- RAB10: located in, HDA (part of urine) PMID:19056867; HDA (part of basophil cell of pars distalis of adenohypophysis) PMID:20458337; HDA PMID:23533145
- PSCA: located in, HDA PMID:23533145
- STMN1: located in, HDA (part of basophil cell of pars distalis of adenohypophysis) PMID:20458337
- DCTN2: located in, HDA (part of urine) PMID:19056867
- DAG1: located in, HDA (part of parotid gland) PMID:19199708; HDA PMID:23533145
- ITIH3: located in, HDA PMID:23533145
- BPI: located in, HDA (part of urine) PMID:19056867
- PRDX1: located in, HDA (part of parotid gland) PMID:19199708; HDA (part of basophil cell of pars distalis of adenohypophysis) PMID:20458337; HDA PMID:23533145
- SMPDL3B (sphingomyelin phosphodiesterase acid like 3B): located in, HDA (part of urine) PMID:19056867; HDA PMID:23533145
- PTPRS: located in, HDA PMID:23533145
- H2AC4: located in, HDA (part of parotid gland) PMID:19199708; HDA PMID:23533145
- PA2G4: located in, HDA (part of basophil cell of pars distalis of adenohypophysis) PMID:20458337
- SPN: located in, HDA (part of basophil cell of pars distalis of adenohypophysis) PMID:20458337
- PSMA4 (proteasome 20S subunit alpha 4): located in, HDA (part of urine) PMID:19056867; HDA (part of basophil cell of pars distalis of adenohypophysis) PMID:20458337
- PGM1: located in, HDA (part of urine) PMID:19056867; HDA PMID:23533145
- MYL12B: located in, HDA (part of basophil cell of pars distalis of adenohypophysis) PMID:20458337
- MIRLET7F1: located in, IDA (produced by macrophage) PMID:31926946
- PHPT1: located in, HDA (part of urine) PMID:19056867
- SCRIB: located in, HDA (part of basophil cell of pars distalis of adenohypophysis) PMID:20458337
- RPS25: located in, HDA (part of basophil cell of pars distalis of adenohypophysis) PMID:20458337
- RSU1: located in, HDA (part of basophil cell of pars distalis of adenohypophysis) PMID:20458337
- SCIN: located in, HDA (part of urine) PMID:19056867
- SPAST (spastin): located in, HDA (part of urine) PMID:19056867
- PSMD3 (proteasome 26S subunit, non-ATPase 3): located in, HDA (part of urine) PMID:19056867
- SLC5A12: located in, HDA (part of urine) PMID:19056867
- WASL: located in, HDA (part of urine) PMID:19056867
- SEC13: located in, HDA (part of urine) PMID:19056867
- VPS35: located in, HDA (part of urine) PMID:19056867
- TGM1: located in, HDA (part of parotid gland) PMID:19199708
- H2BC13: located in, HDA PMID:20458337; HDA (part of basophil cell of pars distalis of adenohypophysis) PMID:20458337
- MTMR2: located in, HDA (part of neural stem cell) PMID:18570454
- MYO15A: located in, HDA (part of urine) PMID:19056867
- MIR6069: located in, IDA (produced by macrophage) PMID:31926946
- STRIP1: located in, HDA (part of urine) PMID:19056867
- GGTLC3 (gamma-glutamyltransferase light chain family member 3): located in, HDA PMID:23533145
- MGAT1: located in, HDA (part of parotid gland) PMID:19199708; HDA PMID:23533145
- PTPRO: located in, HDA (part of urine) PMID:19056867
- EEA1: located in, HDA (part of urine) PMID:19056867
- RHOA: located in, HDA (part of urine) PMID:19056867; HDA (part of basophil cell of pars distalis of adenohypophysis) PMID:20458337
- LRRN4: located in, HDA PMID:23533145
- CD101: located in, HDA PMID:20458337; HDA (part of basophil cell of pars distalis of adenohypophysis) PMID:20458337
- CAMP: located in, HDA (part of urine) PMID:19056867; HDA PMID:23533145
- APOA4: located in, HDA PMID:23533145
- REXO5: located in, HDA (part of urine) PMID:19056867
- PSMC6: located in, HDA (part of urine) PMID:19056867
- RAB11B: located in, HDA (part of basophil cell of pars distalis of adenohypophysis) PMID:20458337; HDA PMID:23533145
- PSMB5: located in, HDA (part of urine) PMID:19056867
- CES3: located in, HDA (part of parotid gland) PMID:19199708
- KRT12: located in, HDA (part of parotid gland) PMID:19199708
- SCPEP1: located in, HDA (part of urine) PMID:19056867; HDA (part of parotid gland) PMID:19199708; HDA PMID:23533145
- SERPINB3: located in, HDA (part of urine) PMID:19056867; IDA (part of urine) PMID:21557262
- VCL: located in, HDA (part of urine) PMID:19056867; HDA (part of basophil cell of pars distalis of adenohypophysis) PMID:20458337
- HSP90AB2P: located in, HDA PMID:23533145
- CCT2: located in, HDA (part of urine) PMID:19056867; HDA (part of basophil cell of pars distalis of adenohypophysis) PMID:20458337; HDA PMID:23533145
- LAMA3: located in, HDA PMID:23533145
- PATJ: located in, HDA (part of urine) PMID:19056867; HDA PMID:23533145
- TRMT10A (tRNA methyltransferase 10A): located in, HDA (part of urine) PMID:19056867
- SCAMP2: located in, HDA (part of basophil cell of pars distalis of adenohypophysis) PMID:20458337
- RAB43: located in, HDA (part of urine) PMID:19056867
- AGO2: located in, IDA (part of pericardial fluid; part of blood plasma) PMID:28159509
- PRKACA (protein kinase cAMP-activated catalytic subunit alpha): located in, HDA PMID:23533145
- RPL22 (ribosomal protein L22): located in, HDA (part of basophil cell of pars distalis of adenohypophysis) PMID:20458337
- UTRN (utrophin): located in, HDA (part of urine) PMID:19056867
- MIR124-1: located in, ISS (produced by neuron; part of brain)
- UPK3A: located in, HDA (part of urine) PMID:19056867; HDA PMID:23533145
- RPL10A: located in, HDA (part of basophil cell of pars distalis of adenohypophysis) PMID:20458337
- HRNR: located in, HDA (part of trabecular meshwork cell) PMID:21362503
- MYH13: located in, HDA (part of urine) PMID:19056867
- ANXA3: located in, HDA (part of urine) PMID:19056867; HDA PMID:23533145
- TCP1: located in, HDA (part of urine) PMID:19056867; HDA (part of basophil cell of pars distalis of adenohypophysis) PMID:20458337; HDA PMID:23533145
- SLAMF6: located in, HDA (part of basophil cell of pars distalis of adenohypophysis) PMID:20458337
- CACYBP: located in, HDA (part of basophil cell of pars distalis of adenohypophysis) PMID:20458337
- BST2: located in, HDA (part of urine) PMID:19056867; HDA (part of basophil cell of pars distalis of adenohypophysis) PMID:20458337
- TNFAIP3: located in, HDA (part of basophil cell of pars distalis of adenohypophysis) PMID:20458337
- MIR17: located in, IDA (produced by macrophage) PMID:31926946
- FTL: located in, HDA (part of urine) PMID:19056867; HDA PMID:23533145
- KRT35: located in, HDA PMID:23533145
- FUT6: located in, HDA (part of parotid gland) PMID:19199708
- CD274: located in, IDA (part of placenta) PMID:17076679
- ZNHIT6: located in, HDA (part of urine) PMID:19056867
- RPL4: located in, HDA (part of basophil cell of pars distalis of adenohypophysis) PMID:20458337
- NDRG1: located in, HDA (part of urine) PMID:19056867
- HLA-DRB5: located in, HDA (produced by B cell) PMID:12519789; HDA (part of basophil cell of pars distalis of adenohypophysis) PMID:20458337
- STK24: located in, HDA (part of urine) PMID:19056867; HDA PMID:23533145
- ITFG1: located in, HDA PMID:23533145
- TMC5: located in, HDA PMID:23533145
- SRI: located in, IDA (part of urine) PMID:15326289; HDA (part of urine) PMID:19056867; HDA (part of basophil cell of pars distalis of adenohypophysis) PMID:20458337; HDA PMID:23533145
- LGALS3: located in, HDA (part of urine) PMID:19056867; HDA (part of parotid gland) PMID:19199708; HDA PMID:23533145
- AHCTF1: located in, HDA (part of urine) PMID:19056867
- RIPOR1: located in, HDA (part of urine) PMID:19056867; HDA (part of parotid gland) PMID:19199708
- IDH2 (isocitrate dehydrogenase (NADP(+)) 2): located in, HDA PMID:23533145
- RAB2A: located in, HDA (part of urine) PMID:19056867; HDA (part of basophil cell of pars distalis of adenohypophysis) PMID:20458337; HDA PMID:23533145
- CDH13: located in, HDA PMID:23533145
- GNPDA1 (glucosamine-6-phosphate deaminase 1): located in, HDA (part of urine) PMID:19056867; HDA (part of parotid gland) PMID:19199708
- KRT75: located in, HDA PMID:23533145
- KRT26 (keratin 26): located in, HDA PMID:23533145
- MTHFD1: located in, HDA (part of urine) PMID:19056867; HDA (part of basophil cell of pars distalis of adenohypophysis) PMID:20458337; HDA PMID:23533145
- CUX2: located in, HDA (part of urine) PMID:19056867
- BCAS1: located in, HDA PMID:23533145
- TAGLN2 (transgelin 2): located in, HDA (part of urine) PMID:19056867; HDA (part of parotid gland) PMID:19199708; HDA (part of basophil cell of pars distalis of adenohypophysis) PMID:20458337; HDA PMID:23533145
- DDTL: located in, HDA PMID:23533145
- ANXA1: located in, HDA (part of urine) PMID:19056867; HDA (part of parotid gland) PMID:19199708; HDA (part of trabecular meshwork cell) PMID:21362503; HDA PMID:23533145; 2 more
- GPT (glutamic--pyruvic transaminase): located in, HDA (part of urine) PMID:19056867
- SCEL: located in, HDA (part of urine) PMID:19056867
- SLC22A12: located in, HDA (part of urine) PMID:19056867
- HSPA2: located in, HDA (part of urine) PMID:19056867
- GPC4: located in, HDA (part of parotid gland) PMID:19199708
- PLCB1: located in, HDA (part of parotid gland) PMID:19199708
- NAGLU: located in, HDA (part of urine) PMID:19056867; IDA (part of urine) PMID:21082674; HDA PMID:23533145
- DUT: located in, HDA (part of basophil cell of pars distalis of adenohypophysis) PMID:20458337
- HPN: located in, HDA PMID:23533145
- GNG4: located in, HDA PMID:23533145
- LAD1: located in, HDA (part of neural stem cell) PMID:18570454
- SMR3B: located in, HDA PMID:23533145
- NECTIN4: located in, HDA PMID:23533145
- UMOD: located in, HDA (part of urine) PMID:19056867; HDA PMID:23533145
- F11R: located in, HDA (part of parotid gland) PMID:19199708; HDA PMID:20458337; HDA (part of basophil cell of pars distalis of adenohypophysis) PMID:20458337
- TUBB8: located in, HDA (part of urine) PMID:19056867; HDA PMID:23533145
- FAM209A: located in, HDA (part of urine) PMID:19056867
- A2ML1: located in, HDA (part of parotid gland) PMID:19199708
- DDX11: located in, HDA (part of neural stem cell) PMID:18570454
- IDH1: located in, HDA (part of urine) PMID:19056867; HDA PMID:23533145
- FAT2: located in, HDA (part of parotid gland) PMID:19199708
- MIR9-1: located in, ISS (produced by neuron; part of brain)
- DBI: located in, HDA (part of basophil cell of pars distalis of adenohypophysis) PMID:20458337; HDA PMID:23533145
- MB: located in, HDA PMID:23533145
- ARMC9: located in, HDA (part of urine) PMID:19056867
- PLEKHA1: located in, HDA (part of urine) PMID:19056867
- GNAI3: located in, HDA (part of urine) PMID:19056867; HDA PMID:20458337; HDA (part of basophil cell of pars distalis of adenohypophysis) PMID:20458337
- SLC25A3: located in, HDA (part of urine) PMID:19056867
- RTN4RL2: located in, HDA PMID:23533145
- CHP1: located in, HDA (part of urine) PMID:19056867
- ACTC1: located in, HDA (part of trabecular meshwork cell) PMID:21362503; HDA PMID:23533145
- PRDX2: located in, HDA (part of parotid gland) PMID:19199708; HDA (part of basophil cell of pars distalis of adenohypophysis) PMID:20458337; HDA PMID:23533145
- AK2: located in, HDA PMID:20458337; HDA (part of basophil cell of pars distalis of adenohypophysis) PMID:20458337
- UBE2NL (ubiquitin conjugating enzyme E2 N like (gene/pseudogene)): located in, HDA PMID:23533145
- PPA1: located in, HDA PMID:20458337; HDA (part of basophil cell of pars distalis of adenohypophysis) PMID:20458337
- NIBAN2: located in, HDA (part of urine) PMID:19056867; HDA PMID:23533145
- MYO1G: located in, HDA (part of basophil cell of pars distalis of adenohypophysis) PMID:20458337
- FLRT2: located in, HDA PMID:23533145
- PLPP1 (phospholipid phosphatase 1): located in, HDA (part of urine) PMID:19056867; HDA PMID:23533145
- AXL: located in, HDA PMID:23533145
- CPM: located in, HDA PMID:23533145
- ABI1: located in, HDA (part of urine) PMID:19056867
- LRRC57: located in, HDA (part of urine) PMID:19056867; HDA PMID:23533145
- GGT3P: located in, HDA PMID:23533145
- RACGAP1 (Rac GTPase activating protein 1): located in, HDA (part of parotid gland) PMID:19199708
- SLC9A3: located in, IDA (part of urine) PMID:16501490; HDA (part of urine) PMID:19056867
- ITGB5: located in, HDA PMID:23533145
- MYO1C: located in, HDA (part of urine) PMID:19056867; HDA (part of parotid gland) PMID:19199708; HDA (part of basophil cell of pars distalis of adenohypophysis) PMID:20458337; HDA (part of trabecular meshwork cell) PMID:21362503; 1 more
- GIPC2: located in, HDA (part of urine) PMID:19056867
- AKR7A3: located in, HDA (part of urine) PMID:19056867; HDA PMID:23533145
- PSMA2: located in, HDA (part of urine) PMID:19056867; HDA (part of basophil cell of pars distalis of adenohypophysis) PMID:20458337; HDA PMID:23533145
- LAMA5 (laminin subunit alpha 5): located in, HDA (part of urine) PMID:19056867; HDA (part of parotid gland) PMID:19199708; HDA PMID:23533145
- SLC6A14: located in, HDA (part of parotid gland) PMID:19199708
- GSTT2: located in, HDA PMID:23533145
- GNG7 (G protein subunit gamma 7): located in, HDA (part of urine) PMID:19056867; HDA PMID:20458337; HDA (part of basophil cell of pars distalis of adenohypophysis) PMID:20458337; HDA PMID:23533145
- COL4A2: located in, HDA PMID:23533145
- PGAM1: located in, HDA (part of basophil cell of pars distalis of adenohypophysis) PMID:20458337; HDA PMID:23533145
- BAIAP2: located in, HDA (part of urine) PMID:19056867; HDA PMID:23533145
- UACA: located in, HDA (part of urine) PMID:19056867
- C4B: located in, HDA PMID:23533145
- RASAL3: located in, HDA (part of basophil cell of pars distalis of adenohypophysis) PMID:20458337
- AQP2: located in, IDA (part of urine) PMID:15326289; IDA (part of urine) PMID:16501490; HDA (part of urine) PMID:19056867; HDA PMID:23533145
- CTNND1: located in, HDA (part of parotid gland) PMID:19199708
- RPL31 (ribosomal protein L31): located in, HDA (part of basophil cell of pars distalis of adenohypophysis) PMID:20458337
- PYGM: located in, HDA PMID:23533145
- UBE2V2: located in, HDA PMID:23533145
- GALNT7: located in, HDA PMID:23533145
- EPS8 (EGFR pathway substrate 8, signaling adaptor): located in, HDA (produced by intestinal epithelial cell) PMID:11487543; HDA (part of urine) PMID:19056867; HDA PMID:23533145
- FSTL1: located in, HDA PMID:23533145
- KRT14: located in, HDA (part of parotid gland) PMID:19199708
- UBL3: located in, HDA (part of urine) PMID:19056867
- C1R: located in, HDA PMID:23533145
- DEFA3: located in, HDA PMID:23533145
- PTGS1 (prostaglandin-endoperoxide synthase 1): located in, HDA (part of neural stem cell) PMID:18570454
- GOLGA7: located in, HDA (part of urine) PMID:19056867; HDA PMID:20458337; HDA (part of basophil cell of pars distalis of adenohypophysis) PMID:20458337
- CD44: located in, HDA (part of parotid gland) PMID:19199708; HDA (part of basophil cell of pars distalis of adenohypophysis) PMID:20458337; HDA PMID:23533145
- CA2: located in, HDA (part of urine) PMID:19056867
- MID2: located in, HDA (part of urine) PMID:19056867
- PHB1: located in, HDA (part of basophil cell of pars distalis of adenohypophysis) PMID:20458337
- GPRC5A: is active in, IBA | located in, HDA (part of urine) PMID:19056867; HDA (part of parotid gland) PMID:19199708; HDA PMID:23533145
- SLC22A2: located in, HDA (part of urine) PMID:19056867
- RPS5 (ribosomal protein S5): located in, HDA (part of basophil cell of pars distalis of adenohypophysis) PMID:20458337
- H2AC21: located in, HDA (part of urine) PMID:19056867; HDA PMID:23533145
- PDCD6: located in, HDA (part of urine) PMID:19056867; HDA (part of basophil cell of pars distalis of adenohypophysis) PMID:20458337; HDA PMID:23533145
- SERPINI2: located in, HDA PMID:23533145
- PLVAP: located in, HDA (part of neural stem cell) PMID:18570454
- PPP2R1A: located in, HDA PMID:23533145
- MXRA5: located in, HDA (part of urine) PMID:19056867
- DOCK2: located in, HDA (part of basophil cell of pars distalis of adenohypophysis) PMID:20458337
- SOD1: located in, HDA (part of urine) PMID:19056867; HDA PMID:23533145
- SPATA31H1: located in, HDA (part of urine) PMID:19056867
- YWHAG: located in, HDA (part of urine) PMID:19056867; HDA (part of parotid gland) PMID:19199708; HDA (part of basophil cell of pars distalis of adenohypophysis) PMID:20458337
- IRF6: located in, HDA (part of urine) PMID:19056867
- ATP1B3: located in, HDA (part of basophil cell of pars distalis of adenohypophysis) PMID:20458337
- GRHPR: located in, HDA (part of urine) PMID:19056867; HDA PMID:20458337; HDA (part of basophil cell of pars distalis of adenohypophysis) PMID:20458337; HDA PMID:23533145
- KALRN: located in, HDA (part of urine) PMID:19056867
- SPTBN1: located in, HDA (part of urine) PMID:19056867; HDA (part of basophil cell of pars distalis of adenohypophysis) PMID:20458337
- RENBP: located in, HDA (part of urine) PMID:19056867
- ANXA2 (annexin A2): located in, HDA (part of urine) PMID:19056867; HDA (part of parotid gland) PMID:19199708; HDA (part of basophil cell of pars distalis of adenohypophysis) PMID:20458337; HDA (part of trabecular meshwork cell) PMID:21362503; 3 more
- EPN3: located in, HDA (part of urine) PMID:19056867
- ARL15: located in, HDA (part of urine) PMID:19056867; HDA PMID:23533145
- IGHG3: located in, HDA PMID:23533145
- ALDH2 (aldehyde dehydrogenase 2 family member): located in, HDA (part of urine) PMID:19056867
- PTPN6: located in, HDA (part of urine) PMID:19056867; HDA (part of basophil cell of pars distalis of adenohypophysis) PMID:20458337
- PODXL: located in, IDA (part of urine) PMID:15326289; HDA (part of urine) PMID:19056867; HDA PMID:23533145
- TUBB: located in, HDA (produced by B cell) PMID:12519789; HDA (part of trabecular meshwork cell) PMID:21362503; HDA PMID:23533145
- PSMD12: located in, HDA (part of urine) PMID:19056867
- SEPTIN2: located in, HDA (part of basophil cell of pars distalis of adenohypophysis) PMID:20458337
- CPNE2: located in, HDA PMID:23533145
- PFKP (phosphofructokinase, platelet): located in, HDA PMID:20458337; HDA (part of basophil cell of pars distalis of adenohypophysis) PMID:20458337
- MUC4: located in, HDA (part of parotid gland) PMID:19199708; HDA PMID:23533145
- MIR27B: located in, IDA (part of pericardial fluid) PMID:28159509
- ALDH7A1: located in, HDA PMID:23533145
- AMY1A: located in, HDA (part of parotid gland) PMID:19199708; HDA PMID:23533145
- PTPRA: located in, HDA (part of basophil cell of pars distalis of adenohypophysis) PMID:20458337
- GSTO2: located in, HDA (part of urine) PMID:19056867
- SNF8: located in, HDA (part of urine) PMID:19056867
- CRTC2: located in, HDA (part of urine) PMID:19056867
- FAM168B (family with sequence similarity 168 member B): located in, HDA PMID:23533145
- SELENBP1: located in, HDA (part of urine) PMID:19056867; HDA PMID:23533145
- MGAM: located in, HDA PMID:23533145
- SDC4: located in, HDA (part of parotid gland) PMID:19199708
- WDR1: located in, HDA (part of urine) PMID:19056867
- WWP1 (WW domain containing E3 ubiquitin protein ligase 1): located in, HDA PMID:23533145
- DLG1: located in, HDA (part of basophil cell of pars distalis of adenohypophysis) PMID:20458337
- GRB2: located in, HDA (part of urine) PMID:19056867; HDA PMID:20458337; HDA (part of basophil cell of pars distalis of adenohypophysis) PMID:20458337; HDA PMID:23533145
- CD53: located in, HDA (part of basophil cell of pars distalis of adenohypophysis) PMID:20458337
- KRT72: located in, HDA PMID:23533145
- ANXA11: located in, HDA (part of urine) PMID:19056867; HDA (part of basophil cell of pars distalis of adenohypophysis) PMID:20458337; HDA PMID:23533145
- FBP1: located in, HDA (part of urine) PMID:19056867; HDA PMID:23533145
- MIR8069-1: located in, IDA (produced by macrophage) PMID:31926946
- IGLC1: located in, HDA PMID:23533145
- PM20D1: located in, HDA (part of urine) PMID:19056867
- FABP5: located in, HDA PMID:20458337; HDA (part of basophil cell of pars distalis of adenohypophysis) PMID:20458337; HDA PMID:23533145
- FAM234A: located in, HDA PMID:20458337; HDA (part of basophil cell of pars distalis of adenohypophysis) PMID:20458337
- SAA1: located in, HDA (part of parotid gland) PMID:19199708; HDA PMID:23533145
- MARS1: located in, HDA (part of basophil cell of pars distalis of adenohypophysis) PMID:20458337
- AQP5: located in, HDA (part of parotid gland) PMID:19199708
- FABP1: located in, HDA (part of urine) PMID:19056867; HDA PMID:23533145
- CSTB: located in, HDA (part of urine) PMID:19056867; HDA (part of parotid gland) PMID:19199708; HDA PMID:23533145
- RAC1: located in, HDA (part of basophil cell of pars distalis of adenohypophysis) PMID:20458337; HDA PMID:23533145
- TM7SF3: located in, HDA (part of urine) PMID:19056867
- GSTM3: located in, HDA PMID:23533145
- ATP5F1A (ATP synthase F1 subunit alpha): located in, HDA (part of urine) PMID:19056867; HDA PMID:23533145
- NCKAP1: located in, HDA (part of urine) PMID:19056867
- BMP3: located in, HDA (part of parotid gland) PMID:19199708
- GNA11: located in, HDA (part of urine) PMID:19056867; HDA (part of parotid gland) PMID:19199708; HDA PMID:23533145
- FKBP5: located in, HDA (part of urine) PMID:19056867
- RPS13: located in, HDA (part of basophil cell of pars distalis of adenohypophysis) PMID:20458337
- ARPC2: located in, HDA (part of urine) PMID:19056867; HDA (part of basophil cell of pars distalis of adenohypophysis) PMID:20458337; HDA PMID:23533145
- TALDO1: located in, HDA (part of basophil cell of pars distalis of adenohypophysis) PMID:20458337; HDA PMID:23533145
- OMD: located in, HDA PMID:23533145
- DCD: located in, HDA (part of urine) PMID:19056867
- CILP: located in, HDA PMID:23533145
- MIR6089: located in, IDA (produced by macrophage) PMID:31926946
- SHBG: located in, HDA PMID:23533145
- COASY: located in, HDA (part of urine) PMID:19056867
- GPD1L: located in, HDA PMID:23533145
- MIR15A: located in, IDA (produced by peripheral blood mononuclear cell; produced by pericyte) PMID:23233752
- NT5C: located in, HDA (part of urine) PMID:19056867; HDA PMID:23533145
- GGACT: located in, HDA PMID:23533145
- PBLD: located in, HDA (part of urine) PMID:19056867; HDA PMID:23533145
- CTSG: located in, HDA (part of urine) PMID:19056867; HDA PMID:23533145
- RTN4R: located in, HDA PMID:23533145
- VTN: located in, HDA (part of parotid gland) PMID:19199708; HDA PMID:23533145
- IGKV2D-40: located in, HDA PMID:23533145
- AZU1: located in, HDA (part of urine) PMID:19056867; HDA PMID:23533145
- GLIPR2: located in, HDA (part of neural stem cell) PMID:18570454; HDA (part of urine) PMID:19056867; HDA PMID:23533145
- PGA5 (pepsinogen A5): located in, HDA PMID:23533145
- PRKCZ: located in, HDA (part of urine) PMID:19056867
- KRT15: located in, HDA (part of parotid gland) PMID:19199708
- S100A4: located in, HDA (part of urine) PMID:19056867
- EEF1G: located in, HDA PMID:23533145
- CMPK1: located in, HDA (part of urine) PMID:19056867; HDA PMID:23533145
- PKLR: located in, HDA (part of urine) PMID:19056867
- FUT8: located in, HDA (part of parotid gland) PMID:19199708
- MAL2: located in, HDA (part of urine) PMID:19056867
- PIP: located in, HDA (part of urine) PMID:19056867; HDA (part of parotid gland) PMID:19199708; HDA PMID:23533145
- TUT4: located in, HDA (part of urine) PMID:19056867
- APOA1: located in, HDA (part of urine) PMID:19056867; HDA (part of parotid gland) PMID:19199708; HDA PMID:23533145
- ANP32B: located in, HDA (part of basophil cell of pars distalis of adenohypophysis) PMID:20458337
- CPNE5: located in, HDA (part of urine) PMID:19056867; HDA PMID:23533145
- N4BP2L2: located in, HDA (part of urine) PMID:19056867
- TSPAN1: located in, HDA (part of urine) PMID:19056867; HDA PMID:23533145
- PITPNA (phosphatidylinositol transfer protein alpha): located in, HDA (part of neural stem cell) PMID:18570454
- HNRNPC: located in, HDA PMID:20458337; HDA (part of basophil cell of pars distalis of adenohypophysis) PMID:20458337
- IGKV1-5 (immunoglobulin kappa variable 1-5): located in, HDA PMID:23533145
- GNAS: located in, HDA PMID:20458337; HDA (part of basophil cell of pars distalis of adenohypophysis) PMID:20458337; HDA PMID:23533145; HDA (part of parotid gland) PMID:19199708
- LRG1: located in, HDA PMID:23533145
- KRT2: located in, HDA (part of parotid gland) PMID:19199708; HDA PMID:23533145
- CHMP4B: located in, HDA (part of urine) PMID:19056867; HDA (part of basophil cell of pars distalis of adenohypophysis) PMID:20458337; HDA PMID:23533145
- MARCKS: located in, HDA (part of urine) PMID:19056867; HDA (part of basophil cell of pars distalis of adenohypophysis) PMID:20458337
- GSTP1: located in, HDA (part of urine) PMID:19056867; HDA PMID:20458337; HDA (part of basophil cell of pars distalis of adenohypophysis) PMID:20458337; HDA PMID:23533145
- UPK2: located in, HDA (part of urine) PMID:19056867; HDA PMID:23533145
- ATAD2: located in, HDA (part of urine) PMID:19056867
- ATP6V1D: located in, HDA (part of urine) PMID:19056867; HDA (part of parotid gland) PMID:19199708
- RETN: located in, HDA PMID:23533145
- DNAJC3: located in, HDA (part of parotid gland) PMID:19199708
- MITD1 (microtubule interacting and trafficking domain containing 1): located in, HDA (part of urine) PMID:19056867; HDA PMID:23533145
- PDCD2: located in, HDA (part of urine) PMID:19056867
- HBZ: located in, HDA PMID:23533145
- COL6A2: located in, HDA (part of parotid gland) PMID:19199708
- CD177: located in, HDA PMID:23533145
- MEGF8: located in, HDA (part of urine) PMID:19056867; HDA PMID:23533145
